ELL2 (elongation factor for RNA polymerase II 2) (part 1 of 4)
Homo sapiens, TFLink, small- and large-scale evidence

Targets (11907):
CDK13, MICAL3, ADSS1, GPR173, ZNF276, RELL1, DGKZ, CHKA, FAM110A, RAB8A, CHCHD2, DNAI1, ARHGAP44, MAD1L1, SRP14, MPLKIP, DEPDC7, GABPB2, EXOSC6, KCNK15, PCBP4, DYRK4, RPS11, LRRIQ3, TRIP4,
RNF130, ACLY, APEH, PDE2A, SRRM3, BBS12, MARCHF2, TRAPPC6B, TEN1, DNASE1L1, PHF21A, WDR83OS, HSPH1, CYP46A1, WTAP, RNF6, SPC24, PPM1E, GPR157, ZNF598, SCAF8, BCL2L1, ZNF570, ZNF185, H2AC14,
B4GALT7, MNAT1, NIPBL, MRPL16, APEX1, MCM9, SORD, OXNAD1, THOC1, CCDC87, CXCR4, ATP13A4, LRIG2, FBRS, SNX22, TMEM126A, CHCHD3, KITLG, ARHGEF37, MEGF8, TIMP3, NTAN1, RAD17, RNF26, TTBK2,
CATSPERG, DBNL, CIT, CDC14B, SLC5A11, CDCA4, C22orf46P, C1QBP, SLC16A4, TOP3A, IGLV6-57, KCTD15, EIF2D, HMGN5, FRA10AC1, ZNF620, EHHADH, POLR3G, MAGEF1, ATP5F1C, TNNI3K, PEAR1, SPOUT1, UFM1, TNRC6A,
MAGED1, UPRT, TCOF1, NXPH3, DGUOK, MAGI3, STAT2, LSM6, EXOSC3, CYTH3, DSCC1, PKP2, ING1, AGO2, ZNF280D, LPP, SLC35G2, SEMA7A, AKAP19, CXCL12, SEC13, LETMD1, TAFA3, CLASRP, TMEM138,
SLC52A2, TIGD2, MCM7, NUFIP2, ETV3, RAB10, ZNF778, MGST3, PPP1R12A, RALA, RTTN, CHD1, LRP12, IFT56, MCAM, SURF6, HSPA1L, GTF2H4, SUGP1, AQP6, SPACDR, FDPS, RAB3GAP2, KTI12, PEX10,
FASTK, EVC, GART, NEU3, TRIM33, WBP1L, CMSS1, ZNF140, JAK2, NUP85, MROH6, ZNF202, RND3, LYN, CA11, CENPW, EPN1, RPL26, IL24, MEX3C, STRN3, CENPS-CORT, PRP4K, TTC3, FOXO3,
WNT1, MAP1LC3B, ANAPC15, ZNF19, RHCG, GLT8D2, CCL27, USP39, TSLIG3B, IL6ST, LARP6, MAML2, CFAP43, ZFAT, SIK2, DOLPP1, LUC7L, BRF1, TAF12, SKA3, SH3RF3, ARRB2, AGPAT5, SLC35F6, CUL4B,
UBAC2, SPOCD1, SPPL2A, PIGH, RAPGEF5, CLCN6, C1orf159, LAT2, LYSMD1, CAGE1, GPSM2, RHOT1, RPL35, AP2M1, THBD, A2M, SLC5A8, SOD2, SEPTIN9, TSPAN12, KRCC1, SEC61B, SMS, WNT7A, ADCY7,
ATAD5, SAXO1, CPNE7, BMP2, FBXW5, MTO1, RAD18, NPEPPS, MAPKAP1, JMY, EXOC2, RAD9B, NELFCD, RFFL, KAT2A, TRIO, TMEM94, AGPAT4, NHERF2, RASSF9, LGR4, C6orf136, NCDN, CTNND2, NDUFS1,
BCL2L2, SLC14A2, ARFGEF3, SLC25A33, TGFBRAP1, CBR3, EIF3F, DLGAP1, SP7, CORO1A, RANGRF, KANSL2, HTR7, C11orf98, ZNF146, CCDC40, EYA4, GSK3B, DDX21, ZKSCAN3, SPATA6, ISCA1, ASB3, PCDH15, DUSP28,
RABEPK, SYT6, HCCS, PET100, RTEL1, SMC4, MTA3, ACP6, LSM11, GDF9, KRT19, N4BP3, CEP97, FYRD1, AIMP2, UQCR11, TSPAN4, SH3RF2, STARD9, TRERF1, VSTM2A, HIPK1, MAPK10, ATP6V1G1, RAB14,
SMC1B, CASP7, ABTB3, MORF4L1, DYNC1I2, UBAC1, C16orf46, IER5, ESR2, KDM1B, USF3, GRN, HNRNPH1, THEM4, RNF41, HIRIP3, ANKRD36, KCTD16, PEX19, GNAI1, TMEM147, XKR7, C8orf33, HOXD12, JDP2,
CEP41, SLC35D1, SNX2, RECQL5, ABR, SATB1, ZFYVE26, RAB40B, ELOVL2, ZNF391, STX10, REV1, BMI1, TXNIP, FZD1, EIF5A, TSFM, TRUB1, KIAA0825, GANC, SHPRH, GMPPA, RNF207, BLCAP, RARG,
SLC9B1, LRRC27, BRPF1, DENND2C, PYURF, TMC3, TRMT1, SNX18, ECSIT, SLC24A4, SAAL1, ZNF426, THUMPD3, CEP57, AKAP10, STX2, TBC1D9, SERF2, C11orf91, CLEC12A, PRMT7, HADHB, PSMC6, YAP1, ATL3,
ZNF223, ISG20, BRAP, FAM168A, KNOP1, GLIPR1L2, TXNRD1, LCA5L, ALKBH3, VDAC3, ZNF548, DGAT2, AAAS, KCNG1, RPL30, TBC1D32, ANKRD13B, RNF38, RAPGEF1, SRSF5, ATP6V1A, POU2F1, PSPH, CLSPN, SLIT1,
DRAM1, IFT38, SNU13, ARGLU1, SEC22C, EIF4EBP2, ZC3H13, MEMO1, PRADC1, SFN, PORCN, PI16, C2CD4C, RCOR1, RPS27A, BCAS2, GADD45GIP1, RPRD1B, UAP1, PAFAH1B1, TMED7, MKS1, ZNF581, ARL14EPL, RRP9,
CDC37, IRF6, BLVRA, CCDC184, VTI1A, GFAP, NEDD8, DNAAF4, NAPB, HIF1A, RHNO1, YIPF4, MEX3A, DECR1, NSRP1, ZSWIM8, SH2B3, CTNNBL1, ACOT7, GAA, LLPH, SCO1, MON1A, HERC6, LENG8,
GPATCH4, HEMK2, PLCL2, IFIT5, ANKRD17, FTL, FAM76B, HEXIM1, MT1F, MTMR9, GPR17, SLC38A6, TMEM14A, NDUFB3, ARL10, PPP2R5E, DUSP4, EBPL, FOXJ3, GRK4, NIPA1, ANKRD1, MPHOSPH10, POU3F2, GTF2B,
SLX9, SLC4A7, GUCA2A, CCDC3, EME1, ABCB10, CCDC51, C4orf36, LRRD1, TAFA2, BCO1, TAP2, PTK6, LRP4, AP1G1, FANCC, PSIP1, LSS, LAMTOR5, MED9, ARAP1, C18orf32, APOO, RAB5B, OSBPL8,
SLC25A32, KCNN4, COA5, MARCHF6, CATSPERD, ZNF622, CMC2, ZZZ3, TNPO1, PDE5A, KLHL10, TVP23C, ADM, NPAS1, WFIKKN1, OCIAD2, LRRN3, GABRB3, ANO10, RPAP2, EPRS1, MIER1, HSD3B7, MAVS, B2M,
GALK1, LNP1, RBM27, PEPD, ADRB1, IDH3B, VPS29, NUDCD3, TRAPPC12, GPR37L1, MRPS14, CCDC88A, ADIRF, ARFGEF2, RTKN2, TSC22D2, UBE2E2, BDKRB2, SSBP4, TOMM40, PTTG1, BATF3, EXTL3, ERICH6, METTL25,
FOXO4, MCM4, PPTC7, RBFOX3, SYNE2, ZNF638, ABHD11, EXO5, TJP1, RRAS, CEP162, NAP1L4, UQCC4, ACBD4, ACBD7, TACR1, PRR13, C2CD4A, USP16, KCTD18, CLEC16A, AJAP1, AKR1D1, F11R, C7orf57,
ADSS2, C3orf52, DLG3, BBS1, PLXNA2, NOP56, COMMD1, PDPK1, LCN8, RRP12, MEX3B, PHF11, THYN1, ALOX12B, VEGFD, SLC7A11, CUL9, CLOCK, ERAP1, TMEM86A, TRAPPC10, LCMT2, RNASE11, TMEM39A, TBC1D14,
KLHL27, MSS51, PNPLA6, RPL7, LCOR, VDAC1, LMO2, RNF44, MRPL20, GATC, SEH1L, TRMT5, BCLAF1, YBX3, RBM4B, ITPRID2, IL18R1, PIK3IP1, SRBD1, SPEN, DPEP1, ASPSCR1, CHMP2A, FOXP2, TUBGCP6,
TCTN3, TMF1, ATAD2, XAB2, EFCAB12, ASPHD2, EFNB1, TMEM62, SNRNP35, MED30, SHISA5, MRPL55, EMSY, PSMD9, RABGAP1, ZCCHC18, CHRM1, MORC4, PXDN, ING4, MEAF6, UQCRB, ALOXE3, HRH1, TST,
EPHX1, MGAT5B, TMEM79, ELK3, ACP1, FIMP1, CATSPERE, TMEM63C, TRIM16, DIRAS1, PDE4C, MREG, TRIM65, SYNJ2, SLC25A35, MAP2K6, DENND5B, PAPLN, GPR176, CHML, MCMBP, LRRC8B, TMEM267, ELAC2, CTTN,
ABCF2, DOP1B, VAV2, ZNF256, CACNA1A, CLDN3, H2BC18, MAP2K1, MEOX1, AGBL5, PRKAR1A, GHRHR, RUSC1, RPS6KB1, ADAM17, PRPF6, FASTKD3, ADCY6, KIAA1143, LRRC63, PAPSS2, HOXA11, ZKSCAN8, RRAS2, CHTF8,
COX10, FZD10, RPS6KA5, MAP7D1, TRIM6-TRIM34, ZNF365, EPC2, ANKHD1-EIF4EBP3, UCHL3, KCNA7, DNAH6, TTC19, CISD1, RFPL2, ZNF827, CEACAM1, CEBPB, CACNA1C, DMAC2, DMAP1, MYPN, TRIB2, CCDC191, LUC7L3, FBXO44,
H2AC18, ZNF649, PRDX4, CFAP126, SYNM, TMEM214, HERPUD1, TMEM245, GABARAPL2, LPCAT2, PNP, DEPTOR, C2orf42, C5orf63, ORMDL3, TRMT13, CHERP, CHN1, TUBA4B, DCUN1D5, SPATA21, IGFN1, TTC9C, RPL24, C2CD5,
CFAP141, CDKL2, SGPL1, GALE, ST7, ARID2, IP6K1, PCED1A, PPARA, RTL10, BECN1, SLC25A6, THEM6, BIN3, TM7SF2, MLYCD, ZCCHC24, SEM1, FGFBP3, EFHC1, PHLDA2, SPATA2L, MMRN2, CYB561, RASA4,
SLC35A2, NDRG3, STUB1, INHBB, ACD, TRBJ2-6, SNRNP40, ZNF623, C17orf100, FOXK1, NDUFAF1, TRIP11, ZFP64, SLITRK5, EIF4G1, SLC35A5, TAB2, KANK2, ANO6, HEY2, TNFRSF10D, SYVN1, PRKD2, CBX7, ALKBH8,
ZNF416, KIF2A, ARHGAP1, MAP3K8, SKIC8, TACC1, PGLS, SNX5, TRNT1, SAMD12, EMC7, CHCHD7, PXYLP1, GALT, EMILIN2, USPL1, RNF146, USP11, WDR48, LMNB2, ZBTB7C, TGFA, ACAD10, ZBTB6, ARHGEF11,
ZNHIT6, CDKN2A, RNF39, NEO1, IFT81, SORBS1, BCKDK, SYF2, FAM149B1, ALG10, LACTB, PYGO1, SAP30L, TUBA1A, CDK11A, MAP3K1, TRAP1, BCAP29, MYL5, ZRANB2, RNASEH2A, HDAC8, PDLIM7, PNPLA3, S100A1,
INTS6, CPSF3, DHPS, PIK3CA, ESRP2, ATAT1, UBFD1, ITGA1, PTGES3L, ATRNL1, HMGCL, ADGRE3, FBXO38, SMG8, GGCT, WDR75, TEAD4, CCNE2, SOX12, ZNF860, RPL35A, DCP1B, HAGH, POGLUT1, POLD1,
SRA1, PYM1, PPIL1, EMC10, SPPL3, HABP4, SHLD1, MTF1, SETD3, GOLGB1, OASL, AZI2, MGAT1, ADSL, SAXO5, MTERF2, FBXL14, PCGF3, TYRO3, MOCOS, DCAF17, SMAD5, TEX53, REV3L, TBC1D10B,
HMCES, BMP5, PRKN, PELO, NOX4, PLBD2, MARVELD2, MBLAC2, S100A6, ISG15, TAF13, CYP26B1, EIF2AK4, ZFPL1, ZNF266, SIAH1, THUMPD2, DAND5, ELK1, BCAN, ZNF398, SPICE1, OPHN1, P2RY6, IHH,
EIF4E1B, AP1S3, CHMP3, VPS16, NIBAN2, ANKS1A, LSM7, KCNH4, CRACR2A, SF3B3, IL7R, HEXA, TUBA1B, CPE, SLC20A2, SFTPC, RSPRY1, ARHGEF12, CEP135, FKBP8, MEIS2, FDXACB1, CEP250, PRR5L, GBA1,
DECR2, HSPA5, NOLC1, ACOX3, FRS3, DNAH10, YIPF3, PDXK, CHSY1, ZNF789, SLC16A5, MYRF, GRK2, CSRP1, GSS, RBM17, ADRA1D, TSPAN2, GAPDH, DERL1, NCAPD3, CLDN6, MED26, LARP4, MOB4,
ZFTRAF1, URM1, ECH1, MTERF3, C4orf46, SNX25, MDH1, DNPH1, MSANTD3, STMN1, CDC37L1, ZNF76, SREK1IP1, POFUT2, RAG1, SPATA1, SPRYD3, TAOK1, DDX19A, ZNF547, ETFBKMT, P4HA2, MAPRE1, TARS1, TSKU,
HMBS, BRAT1, FIBP, YLPM1, SPEF2, MED18, SLC33A1, SLTM, BAX, MRO, SNAPC5, NF1, CNOT11, ZNF320, CLDND1, TADA2B, DFFA, SFR1, SLC29A1, AKAP8, TCAF1, MARCHF9, ACKR2, DTX4, EXD1,
NAT10, MICU1, FIRRM, FN3KRP, MSMP, TRIM37, FAM111B, GGA3, PRSS27, NRF1, IAH1, KIAA1671, ITFG1, TBC1D23, SLC44A3, CHAC2, CNNM3, METTL21A, FLNB, ZER1, GLTPD2, STAG3, RFK, RTN1, SRD5A1,
HR, MTG1, MLH1, BCAT2, ASB16, PLEKHG2, CAPN5, DMWD, CLPTM1L, LYPD6, PRKAR2B, CHIC2, REPIN1, ZNF564, RSBN1L, ULBP3, GMEB1, SLC38A12, SPAG5, ZMYM2, SCYL2, LACC1, ARPIN-AP3S2, SIDT2, PACS1,
SSX2IP, DBT, DNAJC12, CPA2, HYAL2, EIF2S1, STXBP6, AGPS, ATP5F1B, TYMP, CORO6, SPRTN, CSTPP1, SLC5A3, MINK1, PINK1, CCDC28A, JPT1, PARG, CAMKV, GSE1, E2F2, MORN2, MID1, BOLA3,
RAP1GAP, ARFGEF1, PPP2R3A, PPP1R14B, ZC3H6, TMED9, CNTROB, RAB37, UNK, ZNF436, TUSC3, PEX14, BTAF1, CHST8, ZNF33A, MTMR12, ZNF3, OGG1, TMEM87A, NEK6, ASAP1, DUSP22, TRMT1L, RAVER1, ZBED11,
PSMD10, CFAP210, CTRL, SLC25A51, CDK20, NBPF12, PCK2, ACTN2, SLC41A2, USP13, SHLD3, PIF1, MAK16, SOWAHC, TRAPPC13, GDPGP1, H6PD, CEP295, KLHDC7A, ABCA2, ZNF75A, APRT, FGFR4, FLRT3, GLG1,
PHACTR2, TDP1, SLC12A9, RPS27, OXSR1, USP18, ZBED1, ASCC2, SS18, ARG2, PDCD2, PWP1, ALG11, FLOT1, RDH13, CCDC61, ALG6, ITGA2, NEMP2, MLLT10, ATP8B3, KNDC1, SPIRE1, CXCR1, RPL26L1,
TRAPPC2, ZNF121, AMOTL1, NKIRAS1, PRLHR, METTL3, ARL2BP, TARS2, FAM227B, SMARCC2, UBXN11, NENF, LCN12, FBN2, MIS18A, SLC9A7, SPOCK1, ADAM10, NIPAL3, BARHL1, GAS7, ZBTB5, RAD23A, UBE2M, MYO1E,
KIFC3, EAF1, RBM43, EIF1AD, ATRIP, RICTOR, RPP40, CSTB, IGF2BP3, ZSCAN30, PRRC1, NCOA6, RAB4A, ADK, ALDH2, FAM117B, DEGS1, IFT22, TTLL3, ISOC1, NOD1, ABTB1, APOA2, RELB, STX17,
ZNRD2, BMPR2, CACNB3, CCDC7, TMEM134, HBS1L, TSC22D1, CNOT3, CLDN1, MBNL3, RPL22, FRMD5, SDF2L1, SPRING, XPO1, SLFN12, ZC3H14, NAGK, RNF185, PSMB1, ENTPD2, PCMTD1, LAMB1, LHX2, SMPD3,
SUMF2, PPIB, TIRAP, DEPDC1, NDRG4, SYCE2, ZNF644, ULK4, CCT5, EIF4EBP3, CEP290, FKBP7, CCNE1, OGFOD1, PRR14, SLC35C1, TBC1D2, BLTP3B, ACBD3, PARPBP, GRB2, ETS2, CDK10, COX7B, METTL5,
RSPH6A, IL5RA, ZNRF3, GPRIN1, SLC11A2, C4orf33, LPGAT1, FSCN2, MYL9, NSUN5, AXL, ZC3H18, BAIAP2L1, RGS4, LCLAT1, CDADC1, POLM, PKD1L2, WDR53, SAPCD2, ERLEC1, ANAPC10, FAM219A, TFIP11, KLF5,
USP49, MAFF, TIMM23B, SRGAP3, PRKD3, ZNF284, EIF2AK2, H1-10, CCDC107, HS1BP3, RUNX2, DOCK11, KLHL2, TECPR2, CD81, KANK1, TTC17, CRHR1, MCM6, TIGD3, GNL3, EML5, SUOX, C8orf76, LINGO1,
NDRG1, SIRAL2, NICOL1, SND1, ROCK1, CNOT9, VAMP3, AP4E1, TAF1B, TSLIG3C, ATP11A, HMGCS1, AKAP5, KCNK10, DNAJC8, ZBTB33, ANKMY2, ATG14, GUSB, TATDN2, TNK2, HSDL2, TEPSIN, NAXE, ITGB1BP2,
SAMD3, CD2BP2, VOPP1, SLC7A8, KMT5B, PIERCE1, RALB, RANBP17, MRTFB, ZNF385D, ZBTB49, NFKBIL1, EPS8, LGI3, RIGI, SUCLG1, HLA-B, FAM114A2, RAB19, GOSR2, FKRP, JAGN1, FAM120C, PGM1, SLC22A4,
TIMP1, NSMCE1, SKAP2, IQCB1, TBK1, MT-CO3, KCNQ5, IDE, OLFM1, GPAT4, ARV1, RNFT1, RBCK1, CCNA1, CCSAP, PSMB3, CLASP2, SETMAR, TM9SF1, RPIA, F3, IRF2BPL, XRCC6, RPS16, SNX12,
CBX8, UGCG, LPIN3, ZNF224, TBC1D9B, ZBTB1, LAMA3, POLR3E, THNSL2, ABCB6, PELP1, B3GNT9, NDC80, HEXB, TNIP2, ASB1, SPRY2, PSMC3, MORC2, ZNF396, WDR3, LGR6, IMPACT, MBD3L1, NSD2,
NICN1, ERCC6, VWA1, AMOTL2, TMEM185B, PCMTD2, CANX, TRDV1, BCL11B, KLC4, SLC39A10, HTR3A, ANKRD49, PLAAT1, FGF18, VDR, ZNF236, ATP2A1, TCEAL8, C9orf43, SEC24C, SSR3, PCIF1, ADGRD1, MPHOSPH6,
EIF2S2, TMEM169, ZFP69B, LTBP4, CDK18, AP3D1, RPUSD1, UBN1, HAUS4, USHBP1, KPNA1, BAG3, ORC5, DNAJC10, GFER, ZFAND6, AKAP17A, DUSP11, MAN1B1, ARPC4-TTLL3, CTDSPL, NUCB2, CDC42SE1, CRLF1, MRPL12,
ANKRD6, STK32B, PTAR1, CENPH, TRABD2A, NEMF, LSM2, SESN2, ZNF17, TEF, MRPS23, DPY19L3, ANXA11, GATAD1, C2orf92, CHD5, ARL6IP1, LIMK2, EPB41L4A, PGAM5, KCNK13, CDCA7L, MAK, MAMLD1, WTIP,
ZNF423, PDIA3, GPATCH8, ALDH18A1, ROMO1, FBXO17, UBXN7, CREG1, MESD, ANKFY1, GLRB, TMEM222, RTN2, GGCX, OXLD1, ENO2, SLC7A2, CBFB, MNMIP1, ZNF691, KCNIP3, GTF2IRD1, ADPRS, SLC25A14, ODF2L,
GATB, KRABD4, HSPA14, TMEM53, SYNRG, NME2, FGF9, NOS1AP, AVEN, SLC35G1, SPATA6L, PKMYT1, PDE4A, TFE3, ARAP3, SNX11, DRC9, SLK, PRSS22, FAAP24, GBX1, LSM4, LGMN, LHFPL3, POLR1D,
VAC14, TPR, STRADB, MTF2, MACROD2, TBC1D4, GDAP2, ICE1, FASTKD5, ITGB3, PTPRH, PHPT1, C5orf15, DIO2, KDELR2, CSE1L, PDCD6, MERTK, PXMP4, TENM3, C4BPB, EP400, ARL6IP6, TIMM10B, AAMDC,
C1RL, UBA7, METTL17, SNX33, MEF2A, CEP152, LBX2, GOLPH3L, MRM2, VPS54, ASB4, RFX1, NIT2, KHDRBS3, MRPL18, PTDSS1, SMAD4, SEZ6, EXOSC2, USP48, HARS1, C21orf58, RFX5, CA13, CHD9,
CTTNBP2NL, AMMECR1, CAPS2, MYC, ZBTB40, SHF, FUT8, IDH2, ZNF134, EFCAB14, QPRT, SCAP, PRKRIP1, DPM3, PJVK, PIGU, PPARG, APOOL, C8orf58, MTFP1, NR1H2, GCSH, CDR2L, CLCN7, TP73,
TMEM150C, SLC19A2, IER5L, OSBPL9, BOLA1, GUF1, RPL36A, REXO2, TRAV23DV6, SERINC4, RCOR3, CEACAM3, CLUL1, PGGT1B, SLC2A4, RNF5, ZNF14, LIG1, LOC645967, KDM6A, SFT2D3, BNC1, YARS1, ZNF2, KIF1C,
ESPN, RETREG1, RAB32, DGKQ, RNF225, ZNF569, NIPSNAP3A, GABPA, EIF3E, LSM5, MTARC2, MT2A, ZNF37A, PYGL, CCDC102B, OPA3, RPE, PSMD14, DHCR24, ASNSD1, LRBA, DYNC1LI1, METTL8, KMT2C, RGS14,
MRPL30, WDSUB1, TMEM60, PPP1R36, AP2A1, TIMP4, BRAF, GGPS1, MTHFR, TMEM259, FLYWCH1, H2AZ1, TRAV10, PDS5A, ISCA2, PCBD2, PRDX6, SIDT1, ZNF521, NUP88, AMFR, LRP10, CNNM4, RFXANK, ANKS1B,
CENPBD1P, CSNK1G1, TNKS2, PCDHB3, IL15RA, DTL, MORC3, KCTD11, LIN52, GNAI2, SNRPA, ZKSCAN2, SOX9, XTBD1, SMAD2, CCND3, DUSP14, VPS9D1, REEP6, MT1G, IER3, THBS1, CCBE1, PGD, DHRS12,
IL40, RGS9BP, SPA17, STX5, LGALS3, SOST, LCP1, RNGTT, EHD4, ANKRD52, PAK1, PDIK1L, SACK1G, CDK7, BRIP1, LSM1, PLAG1, CNKSR3, DPF3, SLC12A6, CHCT1, RUSF1, CDK6, FYB2, TNIP1,
SNX8, PAQR4, CPSF4, ZNF740, POLD3, R3HDM4, ECHDC2, ZNF438, COPS4, GLB1L2, NR2F6, MRPL44, RBSN, DTD2, IPO8, GNA11, PEDS1, TSSC4, PCSK6, WDR81, ZC2HC1C, BTRC, POLDIP2, SUCO, JMJD4,
ALOX15, TM2D3, SULT4A1, SCCPDH, TSEN2, TRMT6, RBM23, EXOC8, LSM14A, ZNF568, RYBP, FAM187A, WDCP, NOL6, POGLUT2, OMA1, OSTF1, ALKBH7, ATP2A3, SIN3A, YAE1, MAP4K3, PREX1, VPS45, OTUD1,
SDC3, ZSCAN25, PIAS4, KIDINS220, CYRIA, BNIP3L, COL16A1, PRKCB, RASSF8, GTPBP8, ARHGAP32, PER1, CEP128, SLC49A4, DNM1, C22orf39, ITPK1, IL13RA2, PITPNB, UBE2J2, MAN1C1, JAG1, GNG3, LRPPRC, NT5DC1,
SOX10, ITGAV, HASPIN, FSCN1, TSSK3, FAM193A, LMNA, PRDM4, MED21, PPIH, TMEM208, ARHGEF17, YWHAQ, TYW3, ALPI, ORMDL2, NBEAL1, ARB2A, ITPR1, PCBP2, TMEM198, DAB2IP, MRM1, AATF, SLC6A15,
HTT, ZYG11A, ZNF696, PDXP, IP6K2, CAMLG, LRFN2, HEATR5A, TWF1, PTP4A1, IFT57, OLFM2, GALNT3, NFYA, VAMP2, TAF7, ZNF322, RPS19BP1, KIF13A, DCDC2B, C16orf86, CCDC90B, KCNK5, H2AC7, HDLBP,
SPINK2, POLH, ILF2, POC5, UBE2D1, KAT7, RASGRP2, MPDU1, NPM1, MPST, FPGS, CNPY3, CCDC148, GRINA, COL8A2, SLC5A6, IPO11, STRC, ZGRF1, PTPRD, TZMP1, SRPK2, GTPBP4, BFSP1, RTCA,
PRR19, ZCCHC8, CDH2, SUN5, ENO3, AKAP12, DPH2, RRBP1, ZNF616, CIAO1, CCDC83, ACO1, GTF3C1, MPP2, STXBP2, ATXN7L2, ZMYM4, NUP188, U2AF2, TM7SF3, SLC4A8, NIPSNAP3B, NECTIN3, PRPF8, SELENOM,
BICRAL, SETBP1, P2RY2, DHRS13, PPP2R3C, CERCAM, ZNF41, NHS, SPSB1, HMGXB4, ZNF524, FEM1B, ITPKA, VPS33B, FBXO16, COPS8, YPEL1, GDPD1, NDFIP2, C9, ZFAND4, RPS21, GLMP, ZNF670, RPS29,
TTC33, RET, ITIH4, ELAPOR1, LAMC3, CDC16, HBP1, RALGPS1, RNF138, KANSL1L, MMEL1, GNPNAT1, FXR1, FBXO27, GPC6, MBD4, ZSCAN26, SPMIP4, MBIP, BMAL2, PSAP, MTA2, ACAP2, GDE1, SLC25A20,
DMC1, EPS8L2, DYNLT2, NR3C2, ANKRD12, HEXD, TBX3, DLX4, COQ10A, TBL1XR1, TMCC3, TMEM273, HEYL, UBE2G2, CHURC1-FNTB, PLAGL2, RBM18, ZNF669, KCP, ALG8, EIF4A3, GADD45B, MYL6B, ERGIC2, OTUD7B,
PMPCA, LRRC41, KPNA5, PRR5, OTUB2, ARL5A, EN1, MAN1A2, MANEA, ALDH3A2, EID3, DNASE2, PPM1G, THAP9, BRD10, SYNGR1, PRIMPOL, HIBADH, WNT10A, PPP1R13L, PI4KB, AKAP3, COL19A1, TNFRSF11B, SUCLG2,
EIF2AK3, AIFM1, PML, ANKH, MRPL10, PRRT2, SYNGR4, SVIP, HDGFL2, ZNF853, JMJD6, TUBA1C, DEPDC5, TCEANC, LMTK1, FANCM, MAN2A2, SCGB2A2, GSR, NAP1L1, ZNF624, MVD, CCNB1, TIMM17B, APBA3,
MTMR14, CFAP99, PCNX2, SELENBP1, RAB3D, H3C15, KCMF1, ZMAT5, PCSK2, FBXO36, MAN2A1, ERMP1, COMMD9, RAB42, UBAP2L, STRA6, SNX14, DICER1, KRTCAP2, PRKAR2A, HSD17B12, HMGN2, ST6GAL1, ZNF721, CACHD1,
RIPOR1, PEX39, MATCAP1, USB1, GCLC, NAV2, RB1CC1, ZNF785, ADISSP, CPSF7, POLA1, SOCS7, HCFC2, NPLOC4, AVPR2, LYSMD2, HDGF, EIF4B, ARSD, LIPH, ARRDC3, ETS1, TMEM250, PPM1L, MRPL28,
EIF4G3, PIGM, CFAP74, LNPEP, LGI4, SCNN1B, HES1, PCYOX1L, TEX19, EDRF1, ZSCAN22, FOXF1, WIZ, SPTBN5, PADI2, USP30, RPP30, DRC8, LCA5, ALDH7A1, ZFAND2B, CENPL, RNF2, SEMA4C, CCNI,
TIPIN, MT-CYB, EGR3, PAPOLA, ELMOD2, TPD52L1, DHDDS, AKAP8L, PMAIP1, NRTN, WDTC1, NRP2, L3MBTL1, BRMS1L, PHB1, BCL6B, CACUL1, DLL4, FKBP1A, AP3S2, ARMH4, SLC25A45, TOMM20, PIGT, COMTD1,
PPP2CB, PCSK9, GIT2, GPAM, ATRAID, CRYZ, MT-ND4, PNPO, VIRMA, ERO1B, CSNK2A1, EFCAB13, SGO1, DDIT3, SH3PXD2A, FCRL1, EIF1B, ZNF20, TXN, LIPT2, SAYSD1, MIPOL1, SGF29, CYP2R1, ZNF324B,
TNFRSF19, NXF1, MCUR1, BICD2, BHLHA9, RPLP2, CALHM3, NKD1, IMPDH1, EIF2B3, CSTF1, SLC25A19, PRICKLE2, CLN6, MB21D2, SLIRP-OT1, TRPM3, RMDN1, BHLHE41, MAP3K4, INTS14, SLC10A3, GTF3C4, LRPAP1, FRRS1,
RALBP1, BYSL, FAM167B, PDE10A, CALB2, NIPA2, RGS10, TDRD12, ST3GAL1, RLIM, CHTF18, SEPTIN1, MARF1, NRXN1, SRRT, TRMT11, FAM131A, HAUS5, RXRA, INPP1, RBM12B, ZWINT, RASGEF1B, MSANTD2, HSD11B1L,
FIGN, ABHD16A, NCAM2, DAB2, BST2, MIEF2, ETAA1, IKBKG, HDIP1, MAFB, NAT16, TRAF4, CRTC3, SEC14L1, NAA40, FAM131C, ZMYND15, ZNF23, SNRPF, TMEM87B, CYP51A1, BMPR1B, HACD2, CYBRD1, SLC38A3,
FUCA1, NLE1, FAM43A, ABITRAM, ROPN1L, C5orf47, CHURC1, TAF11, RHCE, TXNRD2, IGF1R, SNRNP48, FUCA2, SLC25A30, CNTFR, SEC14L2, COMMD3, ABHD17B, GRID2, DPYSL4, EFCAB11, PRM3, CYP39A1, RPL13A, KNSTRN,
F8, COPS2, ESCO1, CCNH, PATL2, ZNF585A, GLRX3, PLPP5, SLC12A8, RILPL2, MED13, ZNF684, SLC39A9, FTCDNL1, DHCR7, ZCCHC9, PALM, PSMB9, ZNF771, SLC40A1, MYNN, EXT1, PDK4, PCLAF, ELAVL2,
CARM1, ACTR8, CIZ1, PNPLA7, EDN1, TMEM121B, NR0B2, SUSD4, SDHD, SETD1A, MT-CO2, LIMA1, SLC25A13, ANKRD42, KAT6A, UBAP2, UBR4, CAMKK1, ZC3H3, ERI3, ME3, SNRPG, MECP2, PRDX5, MYPOP,
DLX3, TRPC4AP, GSTA4, USP4, GGT7, NSL1, OAS1, GPR107, CCNK, KCNJ5-AS1, NSDHL, TGFB1I1, UFL1, GMNN, COXFA4L3, GNG11, KIN, HNRNPF, SUSD2, STYK1, SLC25A22, CCDC91, MYO18A, ABCD2, SPIDR,
CFAP20, SBDS, MPHOSPH9, RNF167, RAI1, EMILIN3, TCN2, NUF2, EMC9, CAMTA1, CC2D1B, TAP1, IMPDH2, IKZF4, FTSJ1, NGRN, MAN2B1, C11orf16, C6orf120, TPMT, FNBP4, WWTR1, SNORC, ARF3, REC8,
TNFSF9, SLFN5, RIIAD1, VIM, PSAT1, CD22, PRCP, ETFDH, COL4A1, UMPS, ZNF383, YBEY, C11orf65, ZNF227, ACADVL, C11orf68, GDNF, ZNF267, ERLIN2, OTULIN, FAS, ANKRD63, ICMT, VPS26A, CCNI2,
UTP3, ZBTB10, H1-2, DUSP10, UBE4B, DDX50, SLC25A4, SKIDA1, FSD1L, ANTXRL, TMED4, CREB3L3, ENDOU, KPTN, RBM39, ELMOD1, RNF114, IK, NAPA, BAIAP2, MFF, CYB561D1, HDGFL3, NR2C2, ZNF549,
ASF1B, ANAPC5, TBR1, PPHLN1, NAA80, SBK2, RBM42, TPGS1, RPS7, EML1, PLEKHB1, MRPS30, AP5M1, UBE2C, STRN, NCBP1, GNPTG, MTCL1, KLF7, TRIM6, PPP1R42, NANOS3, PHF20L1, ABCC10, GNPDA1,
MKLN1, PLK5, AKAP7, EEF2K, FOSB, DYRK1A, TMED1, ANKRD20A4P, DCTD, NELL2, DENND1A, HOXB3, PRPF18, OPN5, PPP2R3B, LYRM2, NEIL2, PCED1B, TTC6, EFNA4, CAPSL, METTL9, EIF3H, P3H1, CCDC28B,
ZDHHC12, NDUFB10, HELQ, YIF1A, RNF113A, ZNF852, CTDNEP1, ZFAND3, ZNF695, REPS2, ELL, TIMM8A, SPIN3, MOGAT3, SUGCT, TATDN1, VPS25, ZNF655, ANKRD27, MYO1B, YTHDF2, ZNF106, ZSWIM2, DPH5, OGFOD2,
ADORA2A, PFAS, ZNRF1, TSPAN17, CHRNA9, ZBTB26, TPT1, E2F5, LXN, CALM3, WWP2, COQ3, ANKRD13A, ADAMTS19, AIFM2, FAM20B, PIGF, GPSM3, E2F1, EPHB4, NDOR1, DUSP19, CSGALNACT1, LHFPL2, SLC17A7,
LRTOMT, ALKBH5, LRRC7, MED10, KCTD20, C1GALT1C1L, MED1, SAMD10, APPBP2, TKFC, ZNF583, TBCCD1, SLC22A17, ETV2, DROSHA, C19orf53, KIAA0930, UBXN2B, SHISA3, PABIR3, CNOT12, TBCE, NOP53, CHN2, NLGN1,
SLX4IP, HSPA6, METTL6, ERCC2, AFF3, C2orf76, MDC1, MRTO4, TNRC6C, RHOB, DCTPP1, RAB3GAP1, RPS18, DBNDD2, EIF3B, PPWD1, AFF4, PLAUR, TRIR, SLC12A4, TRIM69, MIR1915HG, FBXW2, WDR45, DUSP16,
TMEM268, LTAP1, CHRNA7, TTC13, SPG21, CYP2W1, NUBP2, ENGASE, DPY19L2, CDCA3, SWI5, BMP8B, HIF1AN, TMX1, XRCC5, ETV4, CPLX2, HECTD1, SDC2, RPF1, FER, TSR3, TSNARE1, MXD4, GLOD4,
FAM204A, OAT, SNAP23, CHRD, ARHGAP21, ZNF629, PALM3, NPW, OSBPL7, EFHD2, SSBP3, MRPS15, ANKMY1, COL25A1, RAB26, RBAK, EAF2, RPA1, ADAMTSL3, ZFHX3, LIG3, RIPK1, EVA1C, PABIR2, ADCY3,
MYCL, GRB14, PPM1M, GPR12, WNT5B, ZNF534, POLR2I, COX6B1, DRAP1, SLC68A1, KCTD6, TIGD7, SIL1, KLF14, SPG11, NUP43, SYNCRIP, LZTS2, SNAPC3, STAG1, ACSF3, PLEKHJ1, YPEL5, ZBTB45, RAMAC,
TJP3, KIAA1586, NDUFB11, PGAM1, TTC8, C6orf62, GALNT13, PRTFDC1, INO80, SF3B5, KPNA6, BARD1, UBR3, PCSK7, BMP3, TMED10, CTNNBIP1, CYP1B1, FOXN3, NUDCD2, DIP2B, MED22, FYN, BACH1, LDB1,
FOXRED1, RPS26, IFT80, SRP68, TMC5, ODAD4, ERO1A, ANGPTL1, G6PC3, FBXO45, RNF19B, GPD1L, PLXNB2, TBL1X, RANBP3L, RGS16, PSMF1, TAFA4, MRC2, GOLGA4, CFAP96, PRPSAP2, SLC29A2, STXBP3, CAT,
TRHDE, DENND6A, HACL2, PDE1A, MYBPC2, RPL21, SMYD5, PRR4, STKLD1, HIP1, ZNF747, DDX39A, PPT2, NDUFB4, CUL2, CCNQ, WASL, DNTTIP2, TCTN2, YWHAH, HSPB6, CENPX, DDX17, FGF8, PRKCH,
ELOB, FTSJ3, CENPU, GOT2, PAFAH1B2, CCNO, CHST10, DNAJB12, ARHGEF28, DXO, TNIK, IFI27, SDCCAG8, CCDC57, FAF1, ZNF239, SSBP1, SNRPD2, TNKS, KIAA0586, ZBTB7B, MTDH, EGR2, CFAP221, MMP23B,
ADH5, CEP89, NT5DC2, PFN2, TTLL11, NEMP1, ZDHHC17, ZDHHC4, SELENOH, ARMC7, PPFIBP1, TMEM33, KMT2A, EP400P1, TEC, HTATSF1, STAMBPL1, TAF1C, AFDN, GAB2, ALDH1L1, POLA2, CYB5B, COA3, RUFY2,
RRM2, PCSK4, NTMT1, NOL10, FGF3, LIMS1, PAAT, TLL1, PXT1, MDK, PIP4P1, HYAL3, DCAF6, GLCE, DVL1, VPS37C, RBPJ, ATP2A2, SPAG9, PSENEN, TLE1, NDUFA2, CCDC134, WDFY3, AMPD2,
RBM5, MRPS25, RBMX, HYCC2, PNRC2, NME3, CLEC19A, TTF2, PALMD, USP32, SEMA4B, UBE2L6, TUSC1, ETV6, CAND1, NDUFA12, TCAP, LRRC74B, FHL2, CBLN3, SCAF11, FSIP2, ABHD5, COX15, RWDD3,
MISO1, PIGQ, RBM22, RNF214, QARS1, DYRK2, ZNF627, SLC6A17, DBP, HMMR, DPYSL3, ZNF609, ATG9A, TAS2R14, NBPF1, C4orf54, FAM216A, CPA4, WDR77, PGM5, TLL2, CREBBP, CAMKK2, MLLT3, SECISBP2L,
PAX8, AMMECR1L, NWD1, HSCB, APOLD1, PIM3, TUBB6, KCNC3, METTL14, TMEM131L, GEMIN2, PUM2, ISCU, CYB561A3, NPR2, APEX2, WDPCP, ANKRD13C, ANKAR, SLC38A10, MT-ND5, RC3H1, LPAR3, TFRC, FAF2,
SLC4A1AP, LRRN1, NOP10, ADGRL3, NNT, SFXN2, RAB22A, PLAC8, TOLLIP, ZNF511, CAMSAP3, CAMK2D, GADD45G, BCL7B, ZNF408, ZNF487, CRABP2, PA2G4, SCFD2, ADGRV1, COPB1, FBLN1, SLC7A6, BIRC6, SH3GLB2,
KIAA1958, PIK3R2, ZNF484, AGBL3, CA5B, PAGR1, GALR2, DNPEP, TPD52L2, ORAI3, STAU1, REPS1, CDK5R2, ATG4A, ACVR2B, ZBED8L, NISCH, CEBPA, FGF11, PPAT, EEF1A1, TOX4, ZDHHC6, HOXC9, LPCAT1,
ZNF250, WDR44, SCN4B, SLCO2B1, HES6, ARPC3, SERPINI1, CIB2, SCD, PTRH1, SYDE2, IL5, CTC1, USP43, MED11, KIF6, BASP1, CD72, DOCK3, ACHE, PCSK5, ZC3H15, TFAP4, SF3B6, FSBP,
SS18L1, PCK1, HNRNPUL2, RAPGEF6, TSNAX, NELFA, VWA5B2, ZBTB37, SIRT7, VGF, ZNF277, C12orf57, B4GAT1, PSEN1, TXNL4A, CD55, ZFP36L1, PTPDC1, MYO5A, NUCLEOLIN, PRKRA, HRAS, MBD5, MARK4, CDK4
